MCCD1 (Homo sapiens): relations recorded in curated interaction databases

MCCD1 interacts with BEX3 (IntAct/BioGRID) [PMID 32296183]; BFSP2 (IntAct/BioGRID) [PMID 32296183]; CAB39 (IntAct/BioGRID) [PMID 32296183]; COX5B (IntAct/BioGRID) [PMID 32296183]; CTNNA3 (IntAct) [PMID 32296183]; FMC1 (BioGRID) [PMID 33961781]; FNDC3B (IntAct/BioGRID) [PMID 32296183]; KANK2 (IntAct/BioGRID) [PMID 32296183]; KRT26 (IntAct/BioGRID) [PMID 32296183]; KYNU (IntAct/BioGRID) [PMID 32296183]; LMO4 (IntAct/BioGRID) [PMID 32296183]; LSM1 (IntAct/BioGRID) [PMID 32296183]; MEIS2 (IntAct/BioGRID) [PMID 32296183]; MGAT5B (BioGRID) [PMID 32296183]; MKRN3 (IntAct/BioGRID) [PMID 32296183]; MX1 (IntAct/BioGRID) [PMID 32296183]; MYL7 (IntAct/BioGRID) [PMID 32296183]; P4HA3 (IntAct/BioGRID) [PMID 32296183]; PDSS1 (BioGRID) [PMID 33961781]; PDSS2 (BioGRID) [PMID 33961781]; PIH1D2 (IntAct/BioGRID) [PMID 32296183]; PPP1R16A (IntAct/BioGRID) [PMID 32296183]; PRR35 (IntAct/BioGRID) [PMID 32296183]; QARS1 (IntAct/BioGRID) [PMID 32296183]; RIPPLY1 (IntAct/BioGRID) [PMID 32296183].
MCCD1 interacts with USHBP1 (IntAct/BioGRID) [PMID 32296183]; USP20 (BioGRID) [PMID 32296183]; USP4 (BioGRID) [PMID 33961781]; ZNF417 (IntAct/BioGRID) [PMID 32296183]; ZNF587 (IntAct/BioGRID) [PMID 32296183]; ZNF765 (IntAct/BioGRID) [PMID 32296183].